Organism: Danio rerio
Source: FishEnrichr library Phenotype GeneRIF
Set type: genes linked to the term through PubMed papers that mention both

Genes (16):
- gsc (goosecoid)
- cxcr7 (chemokine (C-X-C motif) receptor 7b)
- met (MET proto-oncogene, receptor tyrosine kinase)
- atoh1a (atonal bHLH transcription factor 1a)
- vangl2 (VANGL planar cell polarity protein 2)
- chn1 (chimerin 1)
- cxcr4b (C-X-C motif chemokine receptor 4b)
- nhsl1b (NHS-like 1b)
- plxna3 (plexin A3)
- hoxb4a (homeobox B4a)
- ret (ret proto-oncogene receptor tyrosine kinase)
- sox9a (SRY-box transcription factor 9a)
- gdnfa (glial cell derived neurotrophic factor a)
- rest (RE1-silencing transcription factor)
- hoxd4a (homeobox D4a)
- hoxa4a (homeobox A4a)

Gene set: parasympathetic nervous system development
